Organism: Homo sapiens
Source: Harmonizome dataset COMPARTMENTS Text-mining Protein Localization Evidence Scores
Set type: cellular component
Association: protein-cellular component associations from automated text-mining of biomedical literature
Measurement: association by text-mining

Genes (143):
EBI3, IL27, IL27RA, CENPV, PSMD10, FOXP3, PSME3IP1, CNTN1, TBX21, PLVAP, CD4, SERPINH1, CMTM3, RORC, TACSTD2, PILRB, NPTN, POLDIP3, IL18BP, AASDHPPT, TTC29, RCHY1, MIEN1, GATA3, PLP1,
TPPP, IL2RB, IL23A, TP53, PDPN, IL2RG, STAT1, TARS1, ZNF79, TMEM53, ANK1, EVPL, CACNA2D4, ANO7L1, PLAC1, TLR4, DUSP11, ZNF185, MAP4K3, DNALI1, CKLF, IFT74, SLC50A1, FOXQ1, IL6R,
DNASE2B, CXCL11, PAAF1, STAT3, CCL16, IL12RB1, IRF1, TMED2, CCL22, IL12RB2, CXCL16, EIF4E, MYD88, IL12B, RHOBTB2, GSTO1, IFI35, EIF3K, TLR3, ELSPBP1, IMMT, BCL6, TNFSF14, C5AR2, LGALS13,
TOPORS, WDR19, IL6ST, MDM2, BIRC7, CMKLR1, CD83, CRLF1, HNRNPH1, CD274, IFNA1, APOBEC3C, CDKN2A, PNMA2, GZMH, PLBD2, RPL8, FABP2, CXCR3, WWP1, CXCL3, KLRG1, CCL1, ELOVL4, NDST1,
ITGAM, TYK2, HYLS1, CNGA3, LGALS9, CXCL10, HPCA, TREX1, ANP32A, LAMP3, CCL13, IFT172, IFNG, FCN1, FOXP1, IRF8, STRBP, LAG3, ERVW-1, CST7, CCL18, CXCR6, CD163, CXCL9, DTYMK,
MOG, CBLN1, CNTFR, CDK5R1, CDK2, SYNPR, MAPK1, CACNA1G, TXNL1, SOCS3, CCR7, SH2D3A, C3, GCNT4, CNTF, SP100, CXCR5, EIF2S2

Gene list: interleukin-27 complex
A protein complex that is composed of an interleukin-27p28 subunit (product of the IL27 gene) and an EBI3 subunit and is secreted into the extracellular space. (Gene Ontology, GO_0070744)
